# arthritis

Organism: Caenorhabditis elegans
Source: Alliance of Genome Resources disease annotations
Evidence codes: IEA electronic annotation

A bone inflammation disease that involves a response to irritation or injury, characterized by joint pain, swelling, stiffness located in joint.

Associated genes (95):
- acn-1 (Inactive angiotensin-converting enzyme-related protein): marker via orthology, IEA based on Ace (Rno)
- adk-1 (Adenosine kinase): implicated via orthology, IEA based on Adk (Rno)
- adm-4 (Disintegrin and metalloproteinase domain-containing protein 17 homolog): marker via orthology, IEA based on Adam17 (Rno)
- ahcy-1 (Adenosylhomocysteinase): implicated via orthology, IEA based on Ahcy (Rno)
- ahr-1 (Aryl hydrocarbon receptor protein 1): implicated via orthology, IEA based on Ahr (Rno)
- akt-1 (Serine/threonine-protein kinase akt-1): implicated via orthology, IEA based on Akt1 (Rno)
- akt-2 (Serine/threonine-protein kinase akt-2): implicated via orthology, IEA based on Akt1 (Rno)
- arr-1 (Beta-arrestin arr-1): marker via orthology, IEA based on Arrb1 (Rno), Arrb2 (Rno)
- atic-1 (Bifunctional purine biosynthesis protein ATIC;Phosphoribosylaminoimidazolecarboxamide formyltransferase): implicated via orthology, IEA based on Atic (Rno)
- ced-9 (Apoptosis regulator ced-9): marker via orthology, IEA based on Bcl2 (Rno)
- cht-1 (putative endochitinase): marker via orthology, IEA based on Chit1 (Rno)
- cpr-1 (Gut-specific cysteine proteinase): marker via orthology, IEA based on Ctsb (Rno)
- cpr-2 (Peptidase C1A papain C-terminal domain-containing protein): marker via orthology, IEA based on Ctsb (Rno)
- cpr-3 (Cathepsin B-like cysteine proteinase 3): marker via orthology, IEA based on Ctsb (Rno)
- cpr-4 (Cathepsin B-like cysteine proteinase 4): marker via orthology, IEA based on Ctsb (Rno)
- cpr-5 (Cathepsin B-like cysteine proteinase 5): marker via orthology, IEA based on Ctsb (Rno)
- cpr-6 (Cathepsin B-like cysteine proteinase 6): marker via orthology, IEA based on Ctsb (Rno)
- cpr-8 (Peptidase C1A papain C-terminal domain-containing protein): marker via orthology, IEA based on Ctsb (Rno)
- cpr-9 (Peptidase C1A papain C-terminal domain-containing protein): marker via orthology, IEA based on Ctsb (Rno)
- cri-2 (Putative metalloproteinase inhibitor tag-225): implicated via orthology, IEA based on Timp4 (Rno)
- csk-1 (Serine-threonine/tyrosine-protein kinase catalytic domain-containing protein;Tyrosine-protein kinase csk-1): implicated via orthology, IEA based on Csk (Rno)
- daf-4 (Cell surface receptor daf-4;Serine/threonine-protein kinase receptor;receptor protein serine/threonine kinase): marker via orthology, IEA based on Tgfbr2 (Rno)
- daf-41 (Co-chaperone protein daf-41): marker via orthology, IEA based on Ptges3 (Rno)
- dhod-1 (Dihydroorotate dehydrogenase (quinone), mitochondrial): implicated via orthology, IEA based on Dhodh (Rno)
- dop-1 (Dopamine receptor 1): implicated via orthology, IEA based on Drd1 (Rno)
- dop-2 (Dopamine receptor 2): implicated via orthology, IEA based on Drd2 (Rno)
- egl-17 (uncharacterized protein): implicated via orthology, IEA based on Fgf8 (Rno)
- F15E6.6 (Xanthine dehydrogenase): marker via orthology, IEA based on Xdh (Rno)
- F25D1.3 (Interleukin-17): marker via orthology, IEA based on Il17f (Rno)
- F32H5.1 (Peptidase C1A papain C-terminal domain-containing protein): marker via orthology, IEA based on Ctsb (Rno)
- F46A8.3 (Galectin): marker via orthology, IEA based on Lgals3 (Rno)
- F49F1.11 (Galectin): marker via orthology, IEA based on Lgals3 (Rno)
- F59F5.3 (Protein kinase domain-containing protein): implicated via orthology, IEA based on Csf1r (Rno), Flt3 (Rno)
- gad-3 (putative aldehyde oxidase gad-3): marker via orthology, IEA based on Xdh (Rno)
- gpi-1 (Glucose-6-phosphate isomerase): implicated via orthology, IEA based on GPI (Hsa)
- grd-1 (Ground-like domain-containing protein): marker via orthology, IEA based on Shh (Rno)
- grd-11 (GRounDhog (hedgehog-like family)): marker via orthology, IEA based on Shh (Rno)
- grd-2 (Ground-like domain-containing protein): marker via orthology, IEA based on Shh (Rno)
- grk-2 (G protein-coupled receptor kinase 2): marker via orthology, IEA based on Grk2 (Rno)
- hif-1 (Hypoxia-inducible factor 1;PAS domain-containing protein): implicated via orthology, IEA based on Hif1a (Rno)
- hlh-1 (Myoblast determination protein 1 homolog): marker via orthology, IEA based on Myod1 (Rno) | implicated via orthology, IEA based on Myog (Rno)
- hmg-1.2 (High mobility group protein 1.2): marker via orthology, IEA based on Hmgb1 (Rno)
- hog-1 (HintN domain-containing protein): marker via orthology, IEA based on Shh (Rno)
- hsp-60 (Chaperonin homolog Hsp-60, mitochondrial;Heat shock protein 60): implicated via orthology, IEA based on Hspd1 (Rno)
- ifa-1 (Intermediate filament protein A;Intermediate filament protein ifa-1): implicated via orthology, IEA based on Vim (Rno)
- ifa-3 (Intermediate filament protein ifa-3): implicated via orthology, IEA based on Vim (Rno)
- K03B8.6 (uncharacterized protein): marker via orthology, IEA based on Mmp9 (Rno)
- lec-7 (putative galaptin lec-7): marker via orthology, IEA based on Lgals3 (Rno)
- lec-8 (putative galaptin lec-8): marker via orthology, IEA based on Lgals3 (Rno)
- let-363 (Target of rapamycin homolog): marker via orthology, IEA based on Mtor (Rno)
- let-60 (Ras protein let-60): marker via orthology, IEA based on Nras (Rno)
- mif-1 (L-dopachrome isomerase): implicated via orthology, IEA based on Mif (Rno)
- mrp-1 (ABC-type glutathione-S-conjugate transporter): marker via orthology, IEA based on Abcc6 (Rno)
- nkat-1 (Aminotransferase class I/classII large domain-containing protein): implicated via orthology, IEA based on Kyat1 (Rno)
- nkat-3 (Aminotransferase class I/classII large domain-containing protein): implicated via orthology, IEA based on Kyat1 (Rno)
- nmr-1 (LITAF domain-containing protein): marker via orthology, IEA based on Grin1 (Rno)
- nsy-1 (Mitogen-activated protein kinase kinase kinase nsy-1;mitogen-activated protein kinase kinase kinase): implicated via orthology, IEA based on MAP3K5 (Hsa)
- pamn-1 (putative peptidylglycine alpha-hydroxylating monooxygenase): implicated via orthology, IEA based on Pam (Rno)
- parp-1 (Poly): implicated via orthology, IEA based on PARP1 (Hsa)
- pat-2 (Integrin alpha pat-2): implicated via orthology, IEA based on Itga4 (Rno)
- pat-3 (Integrin beta pat-3): implicated via orthology, IEA based on Itgb2 (Rno), Itgb3 (Rno)
- pbs-1 (Proteasome subunit beta): implicated via orthology, IEA based on PSMB9 (Hsa)
- pgal-1 (putative peptidyl-alpha-hydroxyglycine alpha-amidating lyase pgal-1): implicated via orthology, IEA based on Pam (Rno)
- pghm-1 (putative peptidylglycine alpha-hydroxylating monooxygenase 1): implicated via orthology, IEA based on Pam (Rno)
- picd-1 (Pry-1 Interacting and CABIN1 Domain containing): implicated via orthology, IEA based on CABIN1 (Hsa)
- ptc-1 (Protein patched homolog 1;SSD domain-containing protein): marker via orthology, IEA based on Ptch1 (Rno)
- ptc-3 (Protein patched homolog 3): marker via orthology, IEA based on Ptch1 (Rno)
- ptpn-22 (Protein-tyrosine-phosphatase): marker via orthology, IEA based on Ptpn22 (Rno)
- seb-3 (G_PROTEIN_RECEP_F2_4 domain-containing protein): implicated via orthology, IEA based on Crhr1 (Rno)
- sli-1 (E3 ubiquitin-protein ligase CBL): implicated via orthology, IEA based on Cbl (Rno), Cblb (Rno)
- sma-2 (Dwarfin sma-2;MH2 domain-containing protein): marker via orthology, IEA based on Smad3 (Rno)
- sqv-6 (Xylosyltransferase sqv-6;protein xylosyltransferase): marker via orthology, IEA based on Xylt1 (Rno)
- srp-2 (Serpin domain-containing protein): marker via orthology, IEA based on Serpinc1 (Rno)
- srp-6 (Serpin domain-containing protein): marker via orthology, IEA based on Serpinc1 (Rno)
- srp-7 (Serpin domain-containing protein): marker via orthology, IEA based on Serpinc1 (Rno)
- srp-8 (Serpin domain-containing protein): marker via orthology, IEA based on Serpinc1 (Rno)
- sta-1 (Signal transducer and activator of transcription 1): implicated via orthology, IEA based on Stat1 (Rno), Stat3 (Rno)
- sup-17 (Disintegrin and metalloproteinase domain-containing protein 10 homolog): marker via orthology, IEA based on Adam10 (Rno)
- tol-1 (TIR domain-containing protein): marker via orthology, IEA based on Tlr4 (Rno)
- tra-1 (Sex-determining transformer protein 1): marker via orthology, IEA based on Gli1 (Rno)
- W07B8.4 (Peptidase C1A papain C-terminal domain-containing protein): marker via orthology, IEA based on Ctsb (Rno)
- wht-2 (ABC transporter domain-containing protein): marker via orthology, IEA based on Abcg2 (Rno)
- wht-3 (ABC transporter ATP-binding protein/permease wht-3;ABC transporter domain-containing protein): marker via orthology, IEA based on Abcg2 (Rno)
- wht-6 (ABC transporter domain-containing protein): marker via orthology, IEA based on Abcg2 (Rno)
- wht-8 (ABC transporter domain-containing protein): marker via orthology, IEA based on Abcg2 (Rno)
- wrt-4 (Warthog protein 4 N-product): marker via orthology, IEA based on Shh (Rno)
- wrt-7 (Warthog protein 1): marker via orthology, IEA based on Shh (Rno)
- xdh-1 (xanthine dehydrogenase): marker via orthology, IEA based on Xdh (Rno)
- Y105E8B.9 (Beta-glucuronidase): marker via orthology, IEA based on Gusb (Rno)
- Y113G7B.15 (Pept_C1 domain-containing protein): marker via orthology, IEA based on Ctsk (Rno)
- zmp-2 (Matrix metalloproteinase-B): marker via orthology, IEA based on Mmp9 (Rno)
- zmp-3 (Matrix metalloproteinase-C): marker via orthology, IEA based on Mmp9 (Rno)
- zmp-5 (Peptidase metallopeptidase domain-containing protein): marker via orthology, IEA based on Mmp1 (Rno), Mmp13 (Rno), Mmp3 (Rno) | implicated via orthology, IEA based on Mmp1 (Rno), Mmp13 (Rno)
- zmp-6 (Peptidase metallopeptidase domain-containing protein): marker via orthology, IEA based on Mmp1 (Rno), Mmp13 (Rno), Mmp3 (Rno) | implicated via orthology, IEA based on Mmp1 (Rno), Mmp13 (Rno)
- zoo-1 (Tight junction protein ZO-1): marker via orthology, IEA based on Tjp1 (Rno)

Further genes annotated to more specific terms (194):
aap-1, acr-10, acr-11, acr-14, acr-15, acr-16, acr-19, acr-25, acr-7, acr-9, adm-2, adt-1, anoh-1, ast-1, atf-6, B0252.3, bec-1, C05C9.1, C06E8.5, C15C8.4, C27A7.3, C34F11.5, C35D6.4, C55C3.1, cah-3,
cah-5, cah-6, cav-1, ccch-2, ccch-5, cebp-2, ced-3, chil-11, chil-13, chil-15, chil-17, chil-18, chil-2, chil-23, chil-24, chil-8, clec-86, cnp-2, col-78, copa-1, crn-6, crn-7, csp-3, cua-1, cyp-29A4,
daf-1, daf-12, daf-16, daf-2, dbl-1, dct-13, ddr-2, dgat-2, dgtr-1, dve-1, eat-2, eco-1, eef-1A.1, eef-1A.2, egl-15, egrh-1, egrh-2, enpp-1, F01G10.10, F23F12.13, F23F12.3, F38C2.7, gei-8, gon-1, gop-1,
gpd-1, gpd-2, gpd-3, gpd-4, grk-1, gsnl-1, gsr-1, gst-10, gst-23, haf-7, haf-8, hap-1, hlh-8, hmp-2, hprt-1, hrpa-1, hrpf-2, hsp-1, hsp-110, hsp-12.1, hsp-12.2, hsp-25, hsp-3, hsp-4, hsp-6,
hsp-90, ire-1, K09B11.5, kin-21, klo-1, klo-2, let-805, lgg-2, lin-12, mbd-2, mec-6, mlc-5, mpk-1, mthf-1, mua-3, nape-1, nape-2, ncam-1, nex-2, nhr-23, nhr-48, npr-24, npr-28, nuc-1, ocr-1,
ocr-4, oct-1, oct-2, osm-9, paf-1, paf-2, pcaf-1, pek-1, pik-1, poml-2, poml-3, poml-4, pop-1, pos-1, prps-1, pvf-1, qua-1, rbr-2, rps-6, scav-1, scav-2, scav-3, scav-4, scav-5, scav-6,
sel-11, set-16, slc-17.2, sma-6, smf-1, smf-2, smf-3, smp-1, sod-2, sod-3, sulp-2, sulp-3, sulp-4, sulp-5, T19C3.5, T22C1.6, T22F7.1, T25B9.5, tent-5, tig-2, trpa-1, tyms-1, unc-116, unc-51, ver-1,
ver-3, ver-4, W01C8.5, wht-1, wht-4, wht-5, wrt-1, wrt-8, Y116A8C.19, Y116A8C.20, Y38H6C.8, Y46B2A.3, Y52D5A.2, Y53G8B.2, Y60A9.3, Y69E1A.3, zag-1, ZK1128.7, ZK688.5

Identifier: DOID:848
Synonyms: arthritides; inflammatory disorder of joint; polyarthritis
Parent terms: is a bone inflammation disease; is a arthropathy
Child terms with annotated genes: autoimmune interstitial lung, joint, and kidney disease (1); gout (13); rheumatic fever (15); ankylosing spondylitis (9); rheumatoid arthritis (121); septic arthritis (4); osteoarthritis (93); psoriatic arthritis (5)
